Organism: Drosophila melanogaster
Source: FlyBase phenotype annotations (phenotypic class, or the anatomical structure affected)

Genes whose perturbation gives this phenotype (1):
- M6 (M6): M6<MB02608> (embryonic stage) PMID:32857972

Phenotype: bicellular tight junction
